Compound: Mustard gas
Species: Homo sapiens
Database: DSigDB
Evidence: text mining of abstracts

Genes named with it (23):
- APRT (adenine phosphoribosyltransferase): PMID 22410863, 21324346, 21324122, 22332906, 20107483, 21353331
- CASP3 (caspase 3): PMID 21776256, 21317984, 21172412, 20226831, 23129783, 20469912
- DEFB103A (defensin beta 103A): PMID 21820218, 22149099, 21468384, 23614747, 21323742, 20346023
- EGFR (epidermal growth factor receptor): PMID 24747887, 21868713, 22250586, 24164541, 23535840
- ELK3 (ETS transcription factor ELK3): PMID 21468384, 23614747, 21323742, 23555696, 21982063, 24747887
- IFNG (interferon gamma): PMID 22536131, 19887117, 21391784, 21801826, 24791566
- IL27 (interleukin 27): PMID 21283546, 21283546, 23555696, 24747887, 22772316, 22402441
- IL4 (interleukin 4): PMID 21391784, 21391784, 24053005, 21801826, 23768082
- IL6 (interleukin 6): PMID 25031491, 25031491, 20696136, 21037957, 23038702, 24053005
- ISYNA1 (inositol-3-phosphate synthase 1): PMID 23762631, 21642592, 21070800, 24117202, 22446026, 20659490
- MMP2 (matrix metallopeptidase 2): PMID 23082902, 21410818, 24502433, 24829780, 23370298, 21939433
- MMP9 (matrix metallopeptidase 9): PMID 20384890, 19853296, 24631667, 21410818, 24502433, 21722719
- MPO (myeloperoxidase): PMID 20974699, 24815113, 24631667, 23845566, 20138141, 24024669
- MTRNR2L2 (MT-RNR2 like 2 (pseudogene)): PMID 23070251, 20466873, 23734969, 21868713, 24164541, 23933409
- OPTN (optineurin): PMID 21967620, 21967620, 20696136, 20569120, 23038702, 22036725
- PON2 (paraoxonase 2): PMID 23370296, 23370296, 22208333, 22208333, 23672526
- PPARG (peroxisome proliferator activated receptor gamma): PMID 22043397, 21551409, 22342672, 24215293, 22841772
- PTPRH (protein tyrosine phosphatase receptor type H): PMID 21820218, 22149099, 21468384, 23614747, 21323742, 21324346
- S100A1 (S100 calcium binding protein A1): PMID 22374659, 20074874, 20502023, 23228205, 23664757, 22402441
- S100A7 (S100 calcium binding protein A7): PMID 22220760, 22149099, 20346023, 22342672, 20094855, 22694938
- SLC7A1 (solute carrier family 7 member 1): PMID 20716289, 22099425, 22206978, 20397800, 23768082, 20382172
- TNF (tumor necrosis factor): PMID 22994697, 22808251, 21070800, 20519843, 24117202, 23370294
- TP53 (tumor protein p53): PMID 20143454, 23845566, 22361634, 22998543, 22119920, 21920433
